Organism: Homo sapiens
Source: Harmonizome dataset GeneSigDB Published Gene Signatures
Set type: PubMedID
Association: gene-PubMedID associations by PubMedID of publication reporting gene signature
Measurement: association by data aggregation

Genes (936):
ABCG1, ABHD6, ABI3BP, ABTB2, ACAA2, ACOT11, ACSF3, ACVRL1, ADAM12, ADAMTS2, ADAMTS3, ADAMTS9, ADCY7, ADGRG1, ADGRG6, ADGRL3, ADI1, AFF3, AKR1B10, ALDH16A1, ALDH18A1, ALDH1A1, ALDH1A3, ALPK1, ALX3,
AMACR, AMZ2, ANGPTL1, ANGPTL2, ANGPTL4, ANKRD6, ANXA11, ANXA7, AP1S2, AP3M1, APBB2, APCDD1, APPL2, AQP7, ARHGAP11A, ARHGAP18, ARHGAP39, ARHGDIB, ARHGEF26, ARHGEF7, ARHGEF9, ARID5B, ARIH1, ARL4C, ARNT2,
ASAP3, ASB14, ASF1B, ASPA, ASPH, ASXL3, ATOX1, ATP10B, ATP2A3, ATP2B1, ATP5F1C, ATP8A1, AUH, AURKB, AUTS2, AXIN2, B3GALNT1, B3GALT5, B3GNT5, BACE2, BAG2, BAZ2B, BCAT1, BCCIP, BCHE,
BCL11B, BCL6, BDH2, BDKRB2, BDNF, BEND5, BIRC5, BLTP1, BLZF1, BMAL1, BMP6, BMPER, BORCS5, BPGM, BRAF, BRSK2, BRWD3, BTAF1, BUB1, BUB1B, C11orf96, C1orf198, C1orf54, C1QL3, C1QTNF1,
C1QTNF12, C21orf91, C8orf48, CA4, CABYR, CACNA1B, CAD, CADM2, CADM4, CALCA, CAMK1D, CAMK2D, CAMKK2, CAP2, CAPN5, CARMIL2, CARTPT, CASP3, CAV1, CAV2, CBFA2T2, CBFA2T3, CCDC126, CCDC30, CCDC50,
CCDC80, CCN1, CCN3, CCNB1, CCNB2, CCND2, CCR2, CD109, CD160, CD274, CD36, CD3G, CD55, CDADC1, CDC20, CDC40, CDC42BPA, CDC42EP3, CDCA3, CDCA5, CDCA8, CDH10, CDH19, CDH2, CDH22,
CDK17, CDKN2C, CEBPD, CELF4, CENPA, CENPK, CENPP, CEP55, CEP70, CHD1, CHD6, CHL1, CHN2, CHST15, CHST8, CHSY3, CHTF8, CISH, CLCA1, CLCA2, CLDN19, CLDN5, CLDN9, CLEC14A, CLEC4E,
CLMN, CMC2, CNOT9, CNTN1, COL15A1, COL26A1, COL3A1, COL4A6, COL5A1, COL7A1, COMMD1, CP, CPM, CRADD, CREB3L1, CREBRF, CRHR2, CSF2RB, CSF2RBP1, CSGALNACT2, CTHRC1, CTNNAL1, CTSE, CUX2, CXADR,
CXCL16, CYGB, CYP27A1, CYP2J2, CYP4B1, CYP51A1, DAAM1, DAB1, DAB2, DAPK1, DCAF12L1, DCC, DCLK1, DCN, DCTD, DDHD1, DDIT4, DELE1, DGUOK, DHH, DHODH, DLG5, DLGAP1, DMAC1, DMPK,
DMTF1, DNAAF9, DNAJA4, DNAJB4, DNAJC6, DNER, DNM1L, DOCK11, DPH5, DPT, DSCC1, DST, DUSP15, DUSP26, E2F8, ECE2, ECH1, ECM1, EFHD1, EFHD2, EFNB2, EGFL6, EGFL8, EGLN3, EHD2,
ELAVL1, ENDOU, ENO4, ENPP3, ENTPD1, ENTPD5, EPB41L4B, EPHA4, EPHA5, ERC1, ERCC6L, ERG, ERMN, ERO1B, ERRFI1, ESAM, ETS1, ETV1, EVI2B, EXOC5, FA2H, FABP3, FABP4, FADD, FAM111A,
FAM169A, FAM184A, FAT3, FBLN1, FBP1, FBXO32, FBXW7, FDX1, FERRY3, FEZ1, FGD4, FGF1, FGF14, FGF2, FGF5, FGF7, FHL2, FHOD3, FIBIN, FIGN, FILIP1, FLT4, FLVCR1, FMO1, FOLR2,
FOSL1, FOXC1, FOXC2, FOXD1, FOXM1, FOXO3, FOXQ1, FRAT2, FSAF1, FTSJ1, FZD6, GABPB1, GABRB2, GABRE, GAL, GALK1, GALNT13, GALNT7, GART, GAS2L3, GATM, GBP6, GCA, GCNT2, GCOM1,
GDPD2, GGA2, GHR, GINS1, GJC3, GLT8D2, GMFG, GMPPB, GNAS, GNL2, GOLIM4, GORASP2, GOT1, GPATCH4, GPD2, GPM6B, GPR137B, GPR171, GPX3, GREB1L, GRIA2, GRID2, GRIK2, GRIN3A, GSE1,
GSTM1, GTF2E1, H2AX, H2BC17, H4C8, HASPIN, HBP1, HDAC4, HELB, HHEX, HHIP, HOMER1, HR, HSD11B1, HSD11B2, HSD17B7, HSPA12A, HSPA4L, HTRA1, HUNK, HUWE1, HYCC2, HYLS1, IBTK, ID4,
IDNK, IFI16, IFI35, IGF1, IGF2, IGF2BP2, IGFBP4, IGSF11, IKZF4, IL11RA, IL13RA1, IL1R1, IL2RG, IL33, IL6, IMPACT, INCENP, INPP4B, INPP5D, INSL6, IRAK2, IRF2, IRX5, ITGA3, ITGA4,
ITGA6, ITGB1, ITGB8, ITGBL1, ITIH5, ITPKC, JAG2, JMJD1C, JUP, KCNA1, KCND2, KCNE4, KCNH8, KCNJ10, KCNK6, KCNQ1, KCNQ3, KCTD8, KDM6A, KERA, KHDRBS2, KIF1A, KIF20B, KIF21A, KIF22,
KIF23, KIF3B, KLF5, KLF7, KLF9, KNL1, LAMA3, LCP2, LDB2, LEF1, LGI1, LGR4, LHFPL2, LIMS1, LMCD1, LMNB1, LOC100130301, LONRF3, LOX, LOXL4, LPAR4, LRIG1, LRRC17, LRRK2, LRRN3,
LRRTM1, LRRTM4, LSR, LSS, LTBP1, LTBP2, LTBP4, LY6E, LYPD6, MACIR, MAF, MAG, MAGEB16, MAGI1, MAL, MAP3K20, MAP4K3, MAP7, MAP7D2, MAPK12, MAPRE2, MAPT, MASP1, MBNL2, MBP,
MC5R, MCM10, MCM2, MCM3, MCM6, MDGA2, MEDAG, MEGF10, MEGF9, MEIS1, MELK, MEOX2, MEST, METTL1, METTL21A, MFAP2, MFAP3L, MFAP4, MFHAS1, MFSD6, MICAL2, MICALL2, MIMS2, MINAR2, MIR25,
MLIP, MLXIP, MMD, MMD2, MMP14, MMP15, MMP17, MN1, MPHOSPH8, MRPL15, MRPL19, MRPL58, MRPS18A, MRPS25, MSMO1, MTHFD1, MXD3, MYO1E, MYRF, MYT1, NALCN, NAT2, NAV1, NAV2, NAV3,
NBEA, NCAM1, NCAM2, NCAPG, NDN, NDST2, NDUFS4, NEDD4L, NEDD9, NEGR1, NEK7, NELL1, NET1, NEXMIF, NFIA, NFIB, NFIX, NHERF1, NHP2, NIPAL2, NKAIN2, NLGN1, NMRAL1, NNAT, NOG,
NOL4L, NPAS4, NPEPPS, NPR3, NR2F1, NR3C2, NR4A3, NR6A1, NRARP, NRIP1, NRIP3, NRK, NRP1, NRP2, NRROS, NRXN1, NSUN4, NT5E, NTM, NTNG1, NTRK2, NTS, NUCB2, NUDT18, NXPE3,
OASL, OGFRL1, OGN, OGT, OSBPL1A, OSBPL6, OSBPL9, OSMR, OTULINL, P2RX7, P2RY12, PAG1, PAK3, PALLD, PAPPA2, PAQR7, PAQR8, PARD6B, PAX1, PAX7, PBX1, PCDH11X, PCDH9, PCDHB16, PCDHB19P,
PCLAF, PCSK5, PDCD10, PDE1C, PDE2A, PDE3A, PDE7A, PDGFC, PDGFD, PDIA6, PDPN, PER3, PGAM5, PHETA2, PHEX, PHF10, PHF20L1, PHF6, PI15, PIK3R6, PITX2, PLA2G7, PLAAT3, PLAC9, PLCL1,
PLCL2, PLEK2, PLEKHA1, PLEKHA3, PLEKHA4, PLEKHB1, PLEKHG6, PLEKHM1, PLP1, PLPPR5, PLXNB3, PMF1, PMP2, PNMA1, POLN, POR, PPARG, PPARGC1A, PPIF, PPIL3, PPM1K, PPP1R13L, PPP1R14B, PRDM11, PRKAA2,
PRKAR1B, PRKCH, PRKD1, PROCR, PRRC1, PRRT1, PRRX1, PRSS23, PRTG, PRX, PSAP, PSMC5, PSME4, PSRC1, PSTPIP2, PTCHD4, PTER, PTGDS, PTGIS, PTH1R, PTP4A3, PTPDC1, PTPRD, PTPRJ, PTPRZ1,
PTX3, PURG, PVT1, QKI, RAB12, RAB23, RAB39B, RAB3B, RAB3D, RAD51AP1, RAMP1, RAMP2, RAPGEF3, RAPGEF4, RASSF2, RBM39, RBPMS, RC3H2, RCN3, RCSD1, RECQL, REEP3, RELB, RELN, REPS2,
RETREG1, RFC2, RFX3, RGL1, RGMB, RGS10, RGS2, RGS7BP, RHEBL1, RHOBTB1, RICTOR, RIF1, RIPPLY3, RNASEH2A, RNASEH2C, RNF182, RNF39, RORB, RRM2, RSF1, RUFY3, RUNX1, RYR3, S100A1, S100B,
SAMTOR, SBNO2, SCFD2, SCHIP1, SCN4B, SCN8A, SEC16B, SELENOH, SELP, SEMA3B, SEPTIN6, SERPINE2, SETD7, SFRP1, SFRP4, SFXN1, SFXN2, SGPP1, SH3BGRL3, SHISA3, SHISA4, SHROOM3, SHTN1, SIPA1L2, SIRAL2,
SKA1, SKAP2, SLAIN1, SLC16A2, SLC1A3, SLC1A5, SLC22A23, SLC25A24, SLC2A3, SLC30A1, SLC35F1, SLC39A10, SLC39A14, SLC41A2, SLC44A1, SLC4A4, SLC4A7, SLC66A2, SLC6A1, SLC6A2, SLC6A6, SLC7A2, SLC8A3, SLC9A3, SLCO2B1,
SLCO3A1, SLCO4C1, SLFN5, SLIT2, SLITRK2, SLITRK5, SMPDL3A, SMURF2, SNAP91, SNCA, SNRNP35, SOCS2, SORBS1, SORBS2, SORL1, SOSTDC1, SPAG1, SPAG5, SPC25, SPECC1, SPEF2, SPIN1, SPOCK3, SPON1, SPP1,
SPRY3, SREK1, SRPK3, SS18, SSBP2, SSPN, ST6GAL2, ST8SIA4, STARD13, STAT3, STAT5A, STEAP1, STEAP2, STEAP3, STING1, STK26, STOX1, STRN3, SULF1, SULF2, SVIP, SWAP70, SWI5, SYCE2, SYT7,
TAF10, TAF4B, TAFA5, TAL1, TANC2, TBC1D4, TBC1D9, TBL1XR1, TBL2, TBX1, TCF4, TCF7, TCIM, TCL1A, TERB1, TET2, TFCP2, TGFA, TGFBR1, TGM2, THRB, THSD7A, THY1, TIMM13, TIMM17B,
TIMP3, TINAGL1, TINF2, TJP2, TK1, TLE2, TLE4, TMC7, TMCC3, TMEM108, TMEM150C, TMEM176A, TMEM182, TMEM242, TMEM243, TMEM250, TMEM255A, TMEM45A, TMEM45B, TMEM87B, TMOD2, TMPRSS15, TNIK, TNIP2, TOR2A,
TPX2, TRAM2, TRIM36, TRIM9, TRIP13, TRPC6, TSC22D3, TSFM, TSHZ2, TSPAN11, TTLL7, TTPA, TTYH1, TUBB, TXNDC5, TXNIP, TXNRD1, TYMS, UBR5, UCN2, UFSP2, UGGT2, UGT8, UHRF1, UNC5C,
UNC80, USP34, USP42, USP53, USP7, UTY, VAT1L, VAV2, VCAM1, VCAN, VCL, VLDLR, VNN1, VPS13B, VSTM2B, VWA1, WDR37, WIF1, WIPI2, WNT4, WWP1, YIF1A, ZBTB16, ZCCHC7, ZFAND5,
ZFHX4, ZFP91, ZIC1, ZMIZ1, ZNF365, ZNF521, ZNF606, ZNF672, ZNF717, ZRANB1, ZXDC

Set: 19605494-TableS2
Study: PMID:19605494
Link: http://genesigdb.org/genesigdb/signaturedetail.jsp?signatureId=19605494-TableS2
